Organism: Aspergillus nidulans FGSC A4
Source: Gene Ontology annotations
Aspect: molecular function
Evidence codes: IBA biological aspect of ancestor; IEA electronic annotation

Genes annotated directly (1):
- hem13: enables, IBA; IEA

GO term: coproporphyrinogen oxidase activity
Catalysis of the reaction: coproporphyrinogen III + 2 H+ + O2 = 2 CO2 + 2 H2O + protoporphyrinogen IX.
Identifier: GO:0004109
Synonyms: coprogen oxidase activity; coproporphyrinogen-III oxidase activity; coproporphyrinogenase activity
Parent terms: is a oxidoreductase activity, acting on the CH-CH group of donors, oxygen as acceptor
